# interleukin-4-mediated signaling pathway (GO:0035771)

Organism: Homo sapiens
Source: miEAA, GO Annotations indirect mature

microRNAs (78):
- hsa-miR-106b-5p
- hsa-miR-107
- hsa-miR-10b-5p
- hsa-miR-1180-5p
- hsa-miR-1197
- hsa-miR-1207-5p
- hsa-miR-124-3p
- hsa-miR-128-3p
- hsa-miR-130b-5p
- hsa-miR-135a-5p
- hsa-miR-135b-3p
- hsa-miR-135b-5p
- hsa-miR-141-3p
- hsa-miR-15b-5p
- hsa-miR-17-5p
- hsa-miR-198
- hsa-miR-20a-5p
- hsa-miR-20b-5p
- hsa-miR-221-3p
- hsa-miR-222-3p
- hsa-miR-223-3p
- hsa-miR-2277-3p
- hsa-miR-23b-3p
- hsa-miR-24-3p
- hsa-miR-26b-5p
- hsa-miR-296-3p
- hsa-miR-29b-1-5p
- hsa-miR-30a-5p
- hsa-miR-30b-5p
- hsa-miR-30c-5p
- hsa-miR-30d-5p
- hsa-miR-30e-5p
- hsa-miR-3120-5p
- hsa-miR-331-3p
- hsa-miR-335-5p
- hsa-miR-340-5p
- hsa-miR-361-5p
- hsa-miR-3620-3p
- hsa-miR-373-3p
- hsa-miR-429
- hsa-miR-4292
- hsa-miR-4457
- hsa-miR-4639-3p
- hsa-miR-4724-5p
- hsa-miR-4731-3p
- hsa-miR-4753-3p
- hsa-miR-4763-5p
- hsa-miR-4768-5p
- hsa-miR-4780
- hsa-miR-4793-3p
- hsa-miR-4801
- hsa-miR-503-3p
- hsa-miR-504-5p
- hsa-miR-518a-5p
- hsa-miR-519d-3p
- hsa-miR-527
- hsa-miR-555
- hsa-miR-5589-3p
- hsa-miR-593-3p
- hsa-miR-603
- hsa-miR-6742-3p
- hsa-miR-6791-5p
- hsa-miR-6809-3p
- hsa-miR-6817-3p
- hsa-miR-6818-3p
- hsa-miR-6833-3p
- hsa-miR-6861-5p
- hsa-miR-6873-3p
- hsa-miR-6888-3p
- hsa-miR-6894-3p
- hsa-miR-6895-3p
- hsa-miR-7110-3p
- hsa-miR-7114-3p
- hsa-miR-7703
- hsa-miR-8080
- hsa-miR-8485
- hsa-miR-9-5p
- hsa-miR-93-5p
